3-oxoacyl-[acyl-carrier-protein] reductase (NADPH) activity
Dictyostelium discoideum, Gene Ontology annotations

Catalysis of the reaction: (3R)-3-hydroxyacyl-[acyl-carrier protein] + NADP+ = 3-oxoacyl-[acyl-carrier protein] + NADPH + H+.

Identifier: GO:0004316
Synonyms: 3-oxoacyl-[acyl-carrier protein] reductase activity; 3-oxoacyl-ACP reductase activity
Parent terms: is a oxidoreductase activity, acting on the CH-OH group of donors, NAD or NADP as acceptor
Aspect: molecular function
Evidence codes: IEA electronic annotation

Genes annotated directly (1):
- DDB_G0292602 (hypothetical protein): enables, IEA
